Organism: Homo sapiens
Source: Harmonizome dataset Virus MINT Protein-Virus Interactions
Set type: virus
Association: protein-virus associations from curated protein interaction studies
Measurement: association by literature curation

Genes (72):
LGALS3BP TLE5 RNF31 RCBTB1 GPRASP1 EFEMP1 PSMA3 TSG101 MMRN2 FCHSD1 USP7 PICK1 ZYX RPL4 SERTAD1 HOMER3 CSNK2A2 CD46 NAP1L1 PDE6G VIM ZMYND11 GRN GCA SLIT2
NR4A1 KPNA2 CSNK2A1 FN1 LTBP4 SARAF LZTS2 CD5L EGFL7 SELENOP AP2B1 EFEMP2 SH3GLB1 SRI ITCH LAMB1 KRT36 MDFI ACTN4 PPP1CA TSC22D4 ARHGEF10L ELF2 NCKIPSD TRADD
ACTN1 TRAF2 FBLN5 TERF2 RABAC1 ARMCX5-GPRASP2 PKM FAM168B KPNA1 EBNA1BP2 ENOX2 DYNLL1 CBX3 IMMT LMNB1 SRSF1 IQGAP2 PSME3 BLNK VWF C1QBP ORC2

Gene set: Epstein-Barr virus (strain B95-8)
